# fatty acid elongation, unsaturated fatty acid (GO:0019368)

Organism: Caenorhabditis elegans
Source: WormEnrichr library GO Biological Process 2018
Set type: genes annotated to a Gene Ontology biological process

Genes (9):
elo-1, elo-2, elo-3, elo-4, elo-5, elo-6, elo-7, elo-8, elo-9
